Organism: Homo sapiens
Source: Enrichr library ClinVar 2025
Set type: genes associated with a disease
Resource: https://www.ncbi.nlm.nih.gov/clinvar/

Genes (9):
- COCH (cochlin)
- GJB2 (gap junction protein beta 2)
- KCNQ4 (potassium voltage-gated channel subfamily Q member 4)
- ATF6 (activating transcription factor 6)
- OTOF (otoferlin)
- MYO7A (myosin VIIA)
- CDH23 (cadherin related 23)
- TECTA (tectorin alpha)
- COL9A3 (collagen type IX alpha 3 chain)

Set: BILATERAL SENSORINEURAL HEARING IMPAIRMENT
